Organism: Mus musculus
Source: miEAA, miRPathDB GO Biological process mature

microRNAs (6):
mmu-miR-148a-3p, mmu-miR-148b-3p, mmu-miR-152-3p, mmu-miR-1960, mmu-miR-378a-3p, mmu-miR-509-5p

microRNA set: positive regulation of alpha-beta T cell proliferation
